Shewanella sp. ANA-3: curated Gene Ontology annotations
Source: UniProt-GOA
Evidence codes: EXP inferred from experiment; IDA direct assay; ISS sequence or structural similarity

N-acetylgalactosamine-6-phosphate deacetylase activity (molecular function, GO:0047419)
- agaAII (N-acetylgalactosamine-6-phosphate deacetylase): enables, EXP PMID:22711537

N-acetylglucosamine kinase activity (molecular function, GO:0045127)
- agaK (N-acetylgalactosamine kinase AgaK): enables, IDA PMID:22711537

N-acetylglucosamine-6-phosphate deacetylase activity (molecular function, GO:0008448)
- agaAII: enables, IDA PMID:22711537

arsenate reductase activity (molecular function, GO:0030611)
- arrA (Arsenate respiratory reductase molybdopterin-containing subunit ArrA): enables, EXP PMID:30104376; enables, EXP PMID:17951391

glucosamine-6-phosphate deaminase activity (molecular function, GO:0004342)
- agaS (D-galactosamine-6-phosphate deaminase AgaS): enables, IDA PMID:22711537

glycerol kinase activity (molecular function, GO:0004370)
- glpK (Glycerol kinase): enables, ISS

protein homodimerization activity (molecular function, GO:0042803)
- hemF (Oxygen-dependent coproporphyrinogen-III oxidase): enables, ISS

ribonucleoside triphosphate phosphatase activity (molecular function, GO:0017111)
- Shewana3_3367 (Inosine/xanthosine triphosphatase): enables, ISS

transaldolase activity (molecular function, GO:0004801)
- tal (Transaldolase): enables, ISS

periplasmic space (cellular component, GO:0042597)
- arrB (Arsenate respiratory reductase iron-sulfur subunit ArrB): located in, EXP PMID:17951391
- arrA: located in, EXP PMID:17951391

N-acetylglucosamine metabolic process (biological process, GO:0006044)
- agaAII: involved in, IDA PMID:22711537
- agaK: involved in, IDA PMID:22711537
- agaS: involved in, IDA PMID:22711537

glycerol metabolic process (biological process, GO:0006071)
- glpK: involved in, ISS
